Charcot-Marie-Tooth disease axonal type 2Q
Xenopus tropicalis, Alliance of Genome Resources disease annotations

A Charcot-Marie-Tooth disease type 2 that has material basis in a heterozygous loss-of-function mutation in the DHTKD1 gene on chromosome 10p14.

Identifier: DOID:0110170
Synonyms: autosomal dominant Charcot-Marie-Tooth disease type 2Q; axonal Charcot-Marie-Tooth disease, autosomal dominant, type 2Q; Charcot-Marie-Tooth neuropathy, type 2Q; CMT2Q
Parent terms: is a Charcot-Marie-Tooth disease type 2; is a autosomal dominant disease
Evidence codes: IEA electronic annotation

Associated genes (1):
- dhtkd1 (dehydrogenase E1 and transketolase domain containing 1): implicated via orthology, IEA based on DHTKD1 (Hsa), Dhtkd1 (Mmu), Oadh (Dme)
